Organism: Mus musculus
Source: miEAA, NPInter mature

microRNAs (2):
mmu-miR-136-5p, mmu-miR-378a-3p

microRNA set: NONMMUG008094
